Set: regulation of anatomical structure morphogenesis
Species: Homo sapiens
Database: Harmonizome dataset GO Biological Process Annotations 2015
Description: Any process that modulates the frequency, rate or extent of anatomical structure morphogenesis. (Gene Ontology, GO_0022603)
Link: http://amigo.geneontology.org/amigo/term/GO:0022603
Set type: biological process

Genes (800):
ACTR3, ACVRL1, ADA, ADAM9, ADAMTS12, ADD1, ADGRA2, ADGRB1, ADGRB2, ADGRB3, ADIPOQ, ADM, ADM2, AGGF1, AGT, AGTR2, AHI1, ALDOA, ALOX12, AMELX, AMIGO1, AMOT, ANAPC2, ANGPT2, ANGPT4,
ANGPTL3, ANGPTL4, ANXA3, ANXA7, AP1AR, APC, APOA1, APOE, APOH, AQP1, ARAP1, ARAP3, ARC, ARHGAP15, ARHGAP35, ARHGAP4, ARHGDIA, ARHGEF1, ARHGEF18, ARHGEF7, ARPC2, ASB4, ASPN, ATG3, ATG5,
ATP10A, AXIN2, B4GALT1, BAIAP2, BAMBI, BARHL2, BASP1, BAX, BBS4, BCL2, BCL6, BCL9L, BCOR, BDNF, BMP10, BMP2, BMP4, BMP5, BMP7, BMPR1A, BMPR2, BNIP3, BRAF, BRCA1, BRWD1,
BRWD3, BTBD7, BTG1, C15orf62, C1QBP, C3, C3AR1, C5, C6, CACNA1A, CALR, CAMK1, CAMK2B, CAMP, CAMSAP1, CAPRIN1, CAPRIN2, CAPZB, CARM1, CARMIL1, CAV3, CCBE1, CCL11, CCL13, CCL2,
CCL24, CCL3, CCL7, CCR2, CCR3, CD34, CD36, CD53, CDC42, CDC42EP1, CDC42EP2, CDC42EP3, CDC42EP4, CDC42EP5, CDC42SE1, CDC42SE2, CDC7, CDH1, CDH4, CDK5, CDK5R1, CDKL3, CDKL5, CELSR1, CFAP410,
CFDP1, CFL1, CFL2, CFLAR, CHAD, CHI3L1, CHN1, CHRNA3, CHRNB2, CIB1, CIT, CITED1, CITED2, CMA1, CNMD, CNTF, CNTN2, COCH, COL1A1, COL4A2, COL4A3, COL5A1, COL5A2, CORO1A, CORO1B,
CPB2, CRB2, CRHR2, CSF1, CSF1R, CSNK1A1, CSNK1A1L, CSNK1D, CSNK1G1, CSNK1G2, CSNK1G3, CST3, CTHRC1, CTNNB1, CTSH, CTTN, CUL7, CUX1, CUX2, CX3CL1, CX3CR1, CXCL10, CXCL12, CXCL13, CXCL8,
CXCL9, CXCR2, CYFIP1, CYLD, CYP1B1, CYSLTR1, CYSLTR2, DAB1, DAB2, DAB2IP, DACT3, DAPK3, DCC, DCSTAMP, DDAH1, DHODH, DIAPH1, DICER1, DIXDC1, DKK1, DLC1, DLL4, DMRT2, DMRT3, DMTN,
DNM1L, DNM2, DRAXIN, DSCAM, DUSP6, DVL1, DVL2, DVL3, ECM1, EDN1, EDNRA, EFNA1, EGLN1, EHD1, EHD2, ELL3, EMP2, ENPP2, EPB41L3, EPB41L5, EPB42, EPHA1, EPHA2, EPHA3, EPHA4,
EPHB2, EPHB3, EPS8, ERAP1, ERBB2, ERMN, ESR1, ETS1, ETV4, ETV5, EVI5, EVI5L, EYA1, EZH2, EZR, F2, F3, FASLG, FBLIM1, FBXW7, FBXW8, FERMT2, FES, FGA, FGB,
FGD1, FGD2, FGD3, FGD4, FGD5, FGD6, FGF1, FGF10, FGF13, FGF16, FGF18, FGF2, FGF3, FGF7, FGF8, FGFR1, FGFR2, FGFR4, FGG, FGR, FIS1, FITM2, FLNA, FLT1, FLT3LG,
FLT4, FMNL1, FMNL2, FMNL3, FN1, FOXA1, FOXA2, FOXC1, FOXC2, FOXJ1, FOXO4, FOXP1, FOXP2, FRS2, FUZ, FYN, FZD1, FZD2, FZD6, FZD7, GAL, GAS2, GAS7, GATA2, GATA3,
GATA4, GATA6, GCM1, GCNT2, GDF15, GDF2, GDF7, GDI1, GDNF, GHRL, GLIPR2, GNA12, GNA13, GOLGA4, GORASP1, GPRASP3, GREM1, GRHL3, GRIN1, GSK3B, GSN, GTF2I, HAND2, HAP1, HCK,
HDAC2, HDAC5, HDAC7, HDAC9, HES1, HES7, HEXB, HEY1, HEY2, HGF, HHEX, HIF1A, HIF1AN, HIPK1, HIPK2, HMOX1, HNF1B, HNF4A, HOXA11, HOXA5, HOXB7, HOXC11, HOXD11, HOXD13, HPN,
HRG, HSPB1, HTATIP2, HYAL1, ICAM1, ID1, IFNG, IFT140, IFT20, IFT88, IL17F, IL1A, IL1B, IL1RAPL1, IL1RN, IL36G, IL6, ILK, INF2, ISL1, ISLR2, IST1, ITGA7, ITGB1BP1, ITGB2,
ITPKA, KANK1, KDR, KEL, KIF13B, KIT, KLF4, KLK3, KNDC1, KRIT1, KRT1, LARP4, LDLRAD4, LEF1, LFNG, LGR4, LHX1, LIF, LIMD1, LIMK1, LIMS1, LIMS2, LINGO1, LMTK1, LPAR3,
LRG1, LRP4, LRP6, LRP8, LRRC4C, LRRK2, LST1, LZTS1, MACF1, MAD2L2, MAG, MAGED1, MAGI2, MAP1B, MAP2K5, MAPK14, MAPK7, MAPK9, MAPT, MARCHF5, MARK2, MBP, MED1, MED12, MEF2C,
MEGF8, MELTF, MESP1, MET, METRN, MFF, MGLL, MIEF1, MIEF2, MKLN1, MMP20, MMRN2, MSX1, MT3, MTDH, MUL1, MYADM, MYC, MYDGF, MYF5, MYF6, MYH10, MYH14, MYH9, MYL12A,
MYL12B, MYLK3, MYO10, MYOC, MYOD1, MYOG, NDEL1, NEDD4, NEFL, NEFM, NET1, NEUROG3, NF1, NFE2, NFIB, NGEF, NGF, NGFR, NKD1, NKX2-1, NKX6-1, NLGN3, NODAL, NOG, NOS3,
NOTCH1, NPHP3, NPPB, NPR1, NR2E1, NRARP, NRCAM, NRP1, NSMF, NTN1, NTN4, NTRK2, NTRK3, NUMB, NUMBL, OBSL1, OCSTAMP, ODAD3, OLFM1, OLFM4, OMA1, OMG, OPTC, OSR1, OSR2,
OTX2, OVOL2, PAFAH1B1, PAK3, PALM, PALM2AKAP2, PALMD, PARVA, PARVB, PAX2, PAX3, PAX8, PAX9, PBLD, PDCD10, PDCD6, PDCL3, PDE3B, PDGFA, PDLIM5, PDPN, PDZD8, PF4, PGF, PHB2,
PHIP, PID1, PIK3R6, PINK1, PLCG1, PLXNA3, PLXNA4, PLXNB1, PLXNB2, PLXND1, PML, POFUT2, POPDC1, POR, POU3F2, PPP1R16B, PPP2CA, PQBP1, PREX1, PRKCA, PRKCB, PRKD1, PRKD2, PRKN, PROK1,
PROX1, PRPF40A, PSEN1, PTEN, PTGIS, PTGS2, PTK2, PTK2B, PTK7, PTPRD, PTPRM, PTPRO, PXN, RAB11A, RABGAP1, RAC1, RAC3, RACK1, RAMP2, RAP1A, RAP2A, RAPGEF2, RAPGEF3, RASA1, RBPJ,
RC3H1, RCC2, RELN, RET, RGCC, RHOA, RHOB, RHOJ, RHOQ, RHOU, RLN2, RND2, RNF207, RNF6, RNH1, ROBO1, ROBO2, ROCK1, ROCK2, ROR2, RRAS, RREB1, RTN4, RTN4R, RUFY3,
RUNX1, RUNX2, RXRA, S100A10, S100A13, S100B, SARM1, SASH1, SCGB3A1, SCX, SDC2, SDHAF2, SEC24B, SEMA3A, SEMA3E, SEMA3F, SEMA4A, SEMA4D, SEMA4F, SEMA5A, SEMA7A, SEPTIN7, SERPINB3, SERPINE1, SERPINF1,
SFRP1, SFRP2, SFRP5, SGSM3, SH3D19, SH3KBP1, SHANK3, SHH, SHOX2, SHROOM3, SIPA1L1, SIX1, SIX2, SIX4, SKIL, SLC26A5, SLIT1, SLIT2, SMAD1, SMAD2, SMAD3, SMAD4, SMAD7, SMO, SNAI1,
SNAI2, SOX17, SOX8, SOX9, SP100, SP6, SPARC, SPART, SPHK1, SPINK5, SPP1, SPRY1, SPTA1, SRCIN1, SRF, SRPX2, SRSF6, SS18L1, SSH1, SSH2, SSH3, STAB1, STAT1, STK11, STK25,
STRAP, STRIP1, STRIP2, SULF1, SYNE3, SYNGAP1, TACSTD2, TAOK2, TBC1D1, TBC1D10A, TBC1D10B, TBC1D10C, TBC1D13, TBC1D14, TBC1D15, TBC1D16, TBC1D17, TBC1D19, TBC1D2, TBC1D20, TBC1D21, TBC1D22A, TBC1D22B, TBC1D24, TBC1D2B,
TBC1D30, TBC1D5, TBC1D7, TBC1D8, TBC1D9B, TBCCD1, TBX1, TBX18, TBX2, TBX5, TBXA2R, TEK, TENM4, TFAP2A, TGFB1, TGFB1I1, TGFB2, TGFB3, TGFBR1, TGFBR2, TGFBR3, TGIF1, THBS1, THBS2, THBS4,
THY1, TIAM1, TIE1, TLX2, TMBIM1, TMEM100, TMIGD2, TNF, TNFAIP3, TNFRSF11B, TNFRSF12A, TNFRSF13C, TNFRSF1A, TNFSF13, TNFSF13B, TNFSF14, TNIK, TNMD, TNR, TRIOBP, TRPV2, TSPAN12, TTBK1, TTBK2, TTC3,
TTL, TWF2, TWIST1, ULK1, ULK2, USP6NL, UTS2, UTS2R, VANGL2, VASH1, VASH2, VASN, VAT1, VDAC3, VDR, VEGFA, VEGFC, VIL1, VRK1, VRK2, VRK3, WARS1, WASF3, WASHC2C, WDPCP,
WDR36, WNT10A, WNT2, WNT2B, WNT3, WNT3A, WNT4, WNT5A, WNT6, WNT7A, WNT9B, WT1, WTIP, WWTR1, XBP1, XDH, XK, YWHAH, ZMYM3, ZMYM4, ZMYM6, ZNF135, ZNF703, ZNRF3, ZRANB1
